Organism: Danio rerio
Source: FishEnrichr library GO Biological Process GeneRIF Predicted zscore
Set type: genes predicted for the term from their co-expression with genes already linked to it

Genes (112):
ajuba, alcama, ascl1a, ascl1b, atoh1a, boc, cav3, ccndx, cdh2, cdkn1ca, cdon, col18a1a, col2a1b, col4a5, col4a6, col9a1b, crabp2a, cyp26c1, dbx1b, dcaf7, dla, dld, dlx1a, dlx2a, dlx3b,
dlx5a, eif1axb, elocb, en2a, epha4a, evx2, ewsr1a, fezf2, fgfr2, foxc1a, fscn2b, fzd7a, fzd8a, gar1, gbx2, gfi1aa, gli2a, glrx3, gpc4, her12, her2, her8a, hes1, hmx1, hoxd4a,
ihhb, irx4a, isl2a, jam3b, lmx1ba, mdka, meis1b, meox1, naca, neurog1, nkx2.4b, nkx6-1, nkx6-2, nog1, notch3, nr2f1a, nr2f2, ntn1b, olig4, otol1a, otpa, otpb, otx2b, pax2a, pcdh18b,
pcsk5a, pitx3, plod1a, pmm2, pomca, psmd10, ptmab, rasl11b, rbm24a, rpl22, rpl36, rps19, s100s, sec31a, selenoh, selenon, serpinh1b, shhb, six1b, six3b, slc17a8, slit3, smad1, smo, sox11a,
sox2, sox21a, sp9, sparc, sulf1, tbx2a, tfap2a, tmsb4x, tnnt3a, tox, yap1, zeb1b

Gene list: neurohypophysis development (GO:0021985)
